Set: GOBP_POSITIVE_REGULATION_OF_RESPONSE_TO_BIOTIC_STIMULUS
Species: Mus musculus
Database: MSigDB 2026.2.Mm, GO biological process
Description: positive regulation of response to biotic stimulus
Exact source: GO:0002833

Members (501):
Epg5, Traf3ip3, Dhx33, Mul1, Trex1, Ifi204, Gzmc, Pik3ap1, Pgc, Tlr11, Tmem126a, Hsp90b1, Itch, Ranbp2, Trim3, Pqbp1, Nlrp1a, Parp1, Mfhas1, Pld4, Plscr1, Usp50, Ecsit, Trim30d, Ifi214,
Ubqln1, Mapk11, Letmd1, Hsp90aa1, Gbp2b, Cactin, Tifa, Rbm14, C3, Rab34, Becn1, Tlr1, Cul5, Trim30c, Tirap, Rnf125, Mif, Abhd17a, Stat5a, Rnf144a, Nfkbil1, Tomm70a, Bcl10, Rab11fip2, Tril,
Pum2, Tarbp2, Ccdc92, Dhx9, Smad6, Ffar2, Aurkb, Ulbp1, Appl1, Sarm1, Hmgb2, Bpifb1, Msr1, Slc15a4, Duox1, Mmp12, Rsad2, Casp4, Tlr4, Peli1, Gps2, Ywhag, Tspan6, Rps19, Csnk1a1,
Chuk, Polr3b, Tnf, Sh2d1a, Ninj1, Ddx60, Rps6ka3, Lgr4, Gsdme, Slc46a2, Fcnb, Hpx, Clpb, Cd74, C1qtnf4, Ankrd17, Tax1bp1, Map3k7, Ppt1, Casp6, Fam118b, Irf1, Fam120a, Prkce, Usp17le,
Rigi, Ifi205, Tbk1, Trim5, Ogt, Prkdc, Tlr8, Treml4, Cd36, Wdfy1, Znrf4, Ufl1, Ptpn11, Clec4e, Zdhhc1, Prkaa1, Stmp1, Camp, Elp6, Map2k6, Rbm47, Pcbp2, Pum1, Emilin1, Cd226,
Rnf135, Casr, Ikbke, Spi1, Irak2, Klrk1, Pik3c3, Tlr5, Hspa8, Abhd8, Nfkbia, Oas1d, Sash1, Nlrc5, Pdpk1, Ddx3x, Irf4, Polr3d, Cd40lg, Ptgs2os, Gkn2, Lrrfip2, Nop53, Gm12610, Ap3b1,
Lag3, Gzmb, Mr1, Rnf115, Trim25, Pycard, Src, Naglu, Med1, Il12a, Sh2d1b1, Nlrp3, Sh2d1b2, Rasgrp1, Nr1h3, Irf3, Oas1h, P2rx7, Lrch4, Brcc3dc, Kcnk6, Trim62, Trem2, Unc93b1, Ap1g1,
Nono, Tab1, Lrrc14, Myd88, Prkd1, Slc19a1, Xcl1, Srebf1, Nod1, Prf1, Tnip1, Irak4, Cadm1, Xiap, Mbl2, Marchf5, Brcc3, Clec4n, Tgfb1, Ddx56, Gfi1, Irak1, Sec14l1, Lbp, Enpp3,
Txk, Klhl22, Oas1a, Trim41, Spsb3, Fpr2, Matr3, Steep1, Lgals9, Dpp9, Acod1, Tnip2, Trim15, Nploc4, Trim6, Trim31, Rnf185, Hexim1, Tlr12, Nlrc4, Klri1, Tlr3, Rnf170, Cmtm7, Ifi208,
Phb2, Mavs, Znfx1, Cptp, Slamf6, Ddx41, Ifi207, Ifi213, S100a9, Prkca, Or6a2, Oas3, Mapkapk3, Polr3c, Syk, Kcnk13, Clec7a, Slc15a3, Cd86, Nectin2, Gramd4, Sin3a, Ltf, Ly86, Atat1,
Pik3r1, Peli3, Pla2g5, Smpdl3b, Pld3, Usp18, Hspd1, Cyba, Inava, Pspc1, Card9, Cd300lf, Xrcc6, Trim69, Kat2a, Il12b, Fbxo38, Mmrn2, Rnf7, Havcr2, Bmp6, Eif2ak2, Smurf1, Hdac6, Gbp2,
Dpp4, Mapk14, Nek9, Mapkapk2, Oasl1, Rasgrp4, Ppp2ca, Polr3g, Il17a, Oas1e, Map2k3, Otulin, Ywhae, Sfpq, Pikfyve, Pvr, Slc15a2, Pja2, Ripk2, Nlrp1b, Phb1, Il21, Kat5, Btk, Dpp8,
Ifi211, Ipo5, Irgm1, Akirin2, Dhx35, Wnt5a, Clnk, Nod2, Zdhhc18, Hspa1a, Sqstm1, Il18rap, Bid, Emilin2, Riok3, Rftn1, Hrg, Gimap3, Nagk, Mndal, Appl2, Gdi1, Klrd1, Alpk1, Cpt1a,
Gbp7, Fadd, Irf7, Ifi203, Trim11, Cfp, Mmp2, Polr3f, Lats2, Dhx58, Otud4, Slc22a13, Rnf34, Trem3, Klri2, Gm6377, Irf5, Hspa1b, Nlrx1, Klrb1c, Traf6, Rab7b, Tifab, Trim32, Fosl1,
Il17f, Ifi206, Trim65, Ptpn22, Mefv, Armh3, Zdhhc9, Tlr7, Adcy7, Ppp6c, Ptprs, Usp27x, Cav1, Irgm2, Tasl, Gnas, Tlr6, Adam8, Rnf39, Zcchc3, Lamp1, Mark4, Prmt5, Zbp1, Rela,
Tyrobp, Plscr2, Ifi35, Myo1f, Irf2, Casp1, Ralb, Rictor, Gpatch3, Ccdc134, Vav1, Parp9, Usp15, Raet1e, Lsm14a, Egfr, Traf3, Herc6, Hcfc2, Hmgb1, Ticam2, Cd160, Xpnpep1, H2-M3, Akt1,
Tlr13, Smurf2, Nr1d1, Tnip3, Banf1, H60b, Tnfaip3, Pepd, Plcg2, Stat5b, F2rl1, Zc3hav1, Reg3g, Scimp, Klk7, Ticam1, Mapk8, Cgas, Tkfc, C1qbp, Nr1h4, Unc13b, Kcnj8, Smpdl3a, Erbin,
Ube2k, Ifi209, Lats1, Nek7, Lamp2, Rnf220, Nmi, Trim56, Esr1, Ly96, Washc4, Sirt2, Igtp, Aars2, Zdhhc12, Peli2, Zdhhc5, Usp29, Gbp5, Ddx39a, Klre1, Sting1, Ereg, Masp2, Nfkbiz,
Gbp3, Ikbip, Grn, Znrf1, Trim12c, Trim30a, Cd300ld3, Lrrc19, Rab13, Lyn, Gusb, Ptpn6, Nlrp6, Gsdmd, Tlr9, Map3k20, Gpr108, Lacc1, Gimap5, Zdhhc3, Nlrp10, Arf6, Trim10, S100a14, Rtn4,
Masp1, Xrcc5, Zdhhc4, Tyro3, Fcna, Dab2ip, Ufd1, Tlr2, Arrb2, Fbxl2, Nlrc3, Frk, Irak3, Oas1c, Cd274, Cd180, Oas1f, Cd300a, Crtam, Cd14, S100a8, Lyplal1, Aim2, Ifih1, App,
Cd24a
